Organism: Homo sapiens
Source: Gene Ontology annotations
Aspect: biological process
Evidence codes: IBA biological aspect of ancestor; IDA direct assay; IEA electronic annotation; IMP mutant phenotype; ISS sequence or structural similarity

Genes annotated directly (10):
- FLT4 (fms related receptor tyrosine kinase 4): involved in, IMP PMID:19779139; ISS; IEA
- ACVRL1 (activin A receptor like type 1): involved in, ISS; IEA
- CCBE1 (collagen and calcium binding EGF domains 1): involved in, IMP PMID:19935664; ISS; IBA
- PROX1 (prospero homeobox 1): involved in, IDA PMID:12412020
- PTPN14 (protein tyrosine phosphatase non-receptor type 14): involved in, IMP PMID:20826270; IBA; IEA
- PDPN (podoplanin): involved in, ISS
- SOX18 (SRY-box transcription factor 18): involved in, IMP PMID:12740761; IBA
- BMPR2 (bone morphogenetic protein receptor type 2): involved in, ISS; IEA
- ACVR2B (activin A receptor type 2B): involved in, ISS; IEA
- FOXC2 (forkhead box C2): involved in, IMP PMID:12114478

Further genes annotated to more specific terms (1):
TIE1

GO term: lymphangiogenesis
Lymph vessel formation when new vessels emerge from the proliferation of pre-existing vessels.
Identifier: GO:0001946
Synonyms: lymph vessel formation
Parent terms: is a anatomical structure morphogenesis; is a anatomical structure formation involved in morphogenesis; part of lymph vessel morphogenesis
Child terms with annotated genes: branching involved in lymph vessel morphogenesis (1)
